# PMC5786332 F6

Organism: Homo sapiens
Source: Enrichr library PFOCR Pathways 2023
Set type: genes read from a pathway figure of a published paper
Resource: https://pfocr.wikipathways.org/

Genes (13):
- CCL3 (C-C motif chemokine ligand 3)
- CXCL10 (C-X-C motif chemokine ligand 10)
- CXCL11 (C-X-C motif chemokine ligand 11)
- CXCL9 (C-X-C motif chemokine ligand 9)
- IFNA1 (interferon alpha 1)
- IFNA13 (interferon alpha 13)
- IFNA2 (interferon alpha 2)
- IFNAR1 (interferon alpha and beta receptor subunit 1)
- IFNB1 (interferon beta 1)
- IKBKB (inhibitor of nuclear factor kappa B kinase subunit beta)
- IL12B (interleukin 12B)
- IL15 (interleukin 15)
- TNF (tumor necrosis factor)

Study: PMC5786332
